Experiment (factor, cell type, genome): ELK4 HEK293 HG19
Species: Homo sapiens
Database: ChEA3, ENCODE ChIP-seq library
Content: genes bound by the factor in one ENCODE ChIP-seq experiment

Putative targets (1828):
TUT7, TNPO3, BTBD8, RIOK1, INTS1, OTUD5, INVS, SNORD54, DDX5, LSG1, LRRC24, IRF7, NSUN2, ZNF24, PLEKHG2, ZNF256, RER1, TMED7-TICAM2, PEF1, TTC13, ZNF506, PURB, SLC30A7, GMPS, DENND6B,
SFT2D1, H4C4, CTR9, PSMD8, NTHL1, SAP130, XAB2, UBXN2B, REXO1, UBE2V2, SLC35F5, DBNL, BOD1L1, GLYCTK, TNRC6B, APEH, MRPL20, DCTN4, SPRY2, SEC23IP, SNORA7A, UBR4, SUPT6H, CHUK, KCTD5,
EFCAB7, BRIX1, POMP, KBTBD4, ZNF846, MTFR1L, TRMT112, PPIL4, IP6K2, HEMK1, ARFIP2, OTUB1, BANF1, H4C1, NEDD8, SMARCC1, IL17RA, ORC3, FIBP, NDUFA13, FAM168B, KDSR, NPAT, RAB4A, TMEM222,
ZFP28, FLAD1, DPP9, TAF5L, PRPF3, IMMT, GPAA1, KDM3A, PPIL3, MIR4258, FAM3A, TRMT44, DRG2, RBM34, ACTR3C, FDPS, SREK1, ARHGEF18, DELE1, UBA6-DT, COX10, WDR44, TMEM101, CTTN, TBL3,
MIR3648-1, MIR612, PEX7, UBA2, PCGF1, POLR2L, MED14, CTNNBL1, UBE4A, ROCK1P1, ODAD3, SERPINH1, COX4I1, PSMD9, FIG4, RPL21P28, STX12, GLRX3, H1-4, LSR, EIF2A, RBM19, METTL3, NCOA3, SEC23B,
CCNG2, COPB2, TRIP12, WDR36, EXOC3L1, BZW1, RSPH3, SACK1G, IRF4, ZC3H10, LONP1, DTYMK, BBIP1, TLE4, RPLP2, PDRG1, DPAGT1, KLHL28, AKIRIN1, MICOS10, B3GAT3, LYRM2, METTL21A, MEF2A, SRSF4,
WDR73, SCNM1, COPS9, DNAJC14, RPL32, CHRAC1, AGO3, TPRG1L, GBA2, RAB4B-EGLN2, EFL1, TMEM11, VIRMA, ZSWIM8, AP2B1, HSPB6, CWF19L2, NFX1, ZNF837, BUD13, YRDC, TTC14, PSMG3, SHOC2, STAT3,
EIF3D, POLR2G, CLTA, TRAF7, CCNL2, FAM161B, RPS6, POLR3D, NUDCD3, ZNF594, COX7C, ITGB1, NSUN3, ERCC6L2-AS1, MCAT, ACIN1, STARD3, AURKAIP1, RAPGEF6, TFAM, SMARCC2, EP300, KNTC1, CHPF, EGR4,
DIAPH1, EPM2AIP1, DDOST, SND1, FANCI, MIR4734, EIF2B2, ATG16L1, PNN, RNF25, MYD88, HMGXB3, FAM8A1, GAS5, DLST, MRPL3, ZNF593, STK16, TOGARAM1, SEL1L, FKBP2, MAK16, PIBF1, DOCK4, TMEM198B,
SYNGAP1, CDKN2B-AS1, HDAC1, SPCS1, PXT1, CCAR2, FBXW5, PIH1D1, EPB41L5, ZNF160, CDC37L1, MCM3AP, LENG9, ARV1, SYAP1, USP32, TMA7, COQ7, THAP4, DEPDC1B, RABGGTA, NSUN6, ZSWIM3, PDCD2, OVCA2,
ATXN2, MCM7, SCLT1, NEDD8-MDP1, MAPK1IP1L, UBE2T, EEF1B2, DIAPH3, PHRF1, MRPS34, NDUFS1, CDC123, COX6A1, CEP89, MRPS23, BLOC1S1, C1QBP, HSPH1, ZBTB37, GRSF1, CHERP, ARIH2, SCAND1, DAP3, CRK,
FAM76B, SEC14L1, COPS7A, CIP2A, RABIF, GMPR2, VMA12, BLM, MYO19, CIAO1, BCL2L13, TP53BP2, CPEB4, MIEN1, HCG18, CERS5, SDF4, CEP20, MINPP1, RPS26, LMAN2, WARS1, SBDSP1, RPS20, PIGS,
KXD1, YY1AP1, ATP6V1H, ANKRD16, TMEM127, NDUFB9, KIN, CNTROB, ATM, SMG5, TCEANC, ZDHHC4, FBXO5, SPSB3, TUSC2, PPP2R3C, ENDOV, LAMTOR1, EIF2B1, DPP8, MLEC, ZNF174, H4C8, FBXO22, PDSS1,
CAP1, SEC31A, UVSSA, TRAF4, ZNF408, PPARD, ANKRD30BL, TMEM41B, SNIP1, TMBIM4, HSPA4, ATP11C, ACTB, PTP4A1, PIGM, TPD52L2, MEA1, CYB5D1, ADI1, MIR17HG, VPS72, CCT6A, ALG10B, SAT1, TIPARP,
SCFD2, RRS1, WDR25, INTS9, DDX11, MLLT11, SEC11A, ZNF304, ZNRD2, TIMM10B, PAAF1, YWHAB, COXFA4, KIF2C, SCYL3, SERP1, WWC1, ZNF277, RGL2, STUB1, ZNF487, STK35, DDX55, NIF3L1, CELSR3,
LMBRD2, SEPTIN10, AP3B2, MIR4515, TMEM198, FBXO9, MIR663A, FBXL6, SNRPB, TRAPPC6B, ZNF416, NEK8, RRP9, PI4KA, YJU2B, APRT, EMC8, CLTC, ZNF319, MTCH1, CLN5, NUDT1, ANKRD24, VRK3, MEIG1,
MIR425, DAPK3, ZKSCAN5, CASKIN2, ERLIN2, NCDN, AVL9, RMND5B, MVB12A, ARFIP1, RFNG, TMBIM6, CDK2AP2, EIF2S1, PSMD12, ASPSCR1, AP3S1, TIGD1, ARL5B, DDA1, MAP1S, RPN2, TUSC3, MRPL53, MRPL54,
CAPRIN2, PHF20L1, ARAP1, ODAD1, B9D1, XPC, GSK3A, TPRN, IPPK, MALAT1, MIR611, NOLC1, PRKAG1, GALE, PHF23, NR4A2, LRRC47, ACOX3, ACOT8, HSPA1L, FUBP3, ST20-MTHFS, PSRC1, HPS5, EFCAB6,
ATP13A1, ATG4B, TSPAN31, CPT2, MCM3, PCSK7, CAPN15, TXNL4B, MTG2, TIMMDC1, NXT2, ARB2A, GABPA, RPAIN, TIMM13, LONP2, TRIM21, VMA21, WASF1, DCLRE1C, CDC40, ACAD10, KCTD10, TINF2, PSME4,
SIRT6, TSPAN4, KAT5, S100PBP, RPS14, TXNDC17, MXRA7, CD2BP2, ZNF668, MOAP1, ZFAND4, SHKBP1, MCM5, H2AC4, EFHC1, PIGV, DYNLT2, ZNF875, FZD7, RNF40, PODNL1, SLC43A1, MIR4330, TMEM9B, SERBP1,
IFT70A, WDR55, ZNF549, PEX12, PPIL1, DMTF1, CLASRP, CENPU, MYH9, ZNF655, SNORD75, MON1B, RBBP5, ATXN7L3B, PSMC5, GAR1, RNFT2, LRRC41, PHTF2, MRPL46, WDR90, RPL27, PTP4A2, GFOD3P, CAPN10,
UBLCP1, AP5Z1, KIF22, OXNAD1, H3C1, WDR45B, XPOT, SNORD15A, NDC1, MORN1, GORAB, ATIC, METTL17, TES, TMED7, POLG2, RGP1, NDUFAF4, CCDC134, GUK1, SASS6, YIPF5, H2AX, EMG1, ZNF470,
WDR27, NONO, MIR2861, LMF2, SNORA3A, SCARNA16, CTNS, USP4, TESK1, DGUOK, IER2, CCDC77, EPN1, COQ10B, NCAPD2, SNORA48, ETF1, EEA1, OTUD7B, ALDH16A1, B4GALT1, ERCC5, TMED5, MCM8, EXO1,
MYO15B, DPH3, NDUFS3, UFD1, STOML2, NUDT2, URB2, CCNH, ARPC5L, THAP1, LRRC46, RPS16, COG4, NPC1, SNHG20, DNAH7, MMAA, VTI1A, AUP1, RPS7, MOCS3, PTPN12, GABPB2, LRRIQ3, PSMB4,
VPS13B, TOP1MT, HCFC1, EIF4E2, HSPA8, OSTC, H2AC12, EIF1AD, SMYD2, POLR1C, CHCHD5, WASHC4, KIF24, RPL41, ERI1, GOLGB1, HEXA, PPM1H, SLC75A1, RBCK1, SNHG3, MRPL24, TMEM184C, RPS27, ECH1,
GNPTG, GPS2, ZNF225, ATP5PD, SDHC, USP1, STX4, PTPN6, ATR, PISD, SECISBP2, DNMT1, AAAS, MDM2, LRRC8A, ZNF45, ZBTB26, RAB11A, ARL6, TTPAL, MOSPD3, DHX8, WAC, SCAMP1, TCF7,
NT5C, DR1, ZNF585B, NDUFAF3, H2BC5, COX8A, PMM2, UBE3B, ARC, NAA60, TBC1D17, THOC5, TSNAX, CFAP36, FBXL12, RFC5, ADAM17, ADIPOR1, RWDD2A, SLC67A2, SLC35E1, ERCC3, TSTD2, CFAP57, ARPC3,
AEN, ATP5MK, PGS1, SLC35A4, ODAD4, TTC21A, LTN1, SNORD97, ZDHHC6, COQ6, TAF3, HJURP, POGZ, ACBD5, SNORD2, UBALD1, ELOA, NUP88, FBH1, PASK, ERBB2, MTMR14, FPGT, CDK17, SDHD,
TPR, PARK7, PDE12, EARS2, ZNF687, EIF2S3, HNRNPA2B1, HNRNPF, YJU2, TBCE, METTL15, MTMR9, TOB2, TIMM10, ST20, HARS2, WDR5B, BLZF1, COQ3, VTA1, ZNF397, NFE2L1, LRRC28, CALR3, DERL2,
UTP23, PGAP3, GPX1, POLR2A, COX7A2, RANBP1, SF3B2, TSNAX-DISC1, QARS, CACYBP, FOS, SFT2D3, OGFOD2, DDX49, EXOC1, TMEM175, ZNF646, DCLRE1A, EME2, HTRA2, TIGD4, TOPBP1, LYSMD1, FANCD2, MIR1281,
GRPEL2, ASB1, UBL7, PGM3, PPP1R9B, MSRA, NSMCE2, MON2, PDCD11, CYTH2, TRMU, EIPR1, PFN1, NOL12, FDX1, SAXO2, H2AC17, PLPBP, SNORD76, CCDC28A, ARMC9, NHLRC2, RNF4, H2BC8, KDM5C,
ZNF155, CDK4, LRRC58, VPS53, DHX15, DDX23, FAM32A, SLIRP, ASXL2, UGGT1, SUPT16H, KLHDC2, RECQL, MRPS11, MFSD12, GLI4, PARP3, PRELID1, DAZAP2, PSMA3-AS1, FBXO45, PYGO2, ZNF518A, MRM2, LINC00339,
WASHC5, ANKRD17, ENO1, SENP7, COA5, PAK1IP1, METTL13, JMJD4, BCL7B, STX10, ACAP3, KIF9, DSCC1, NAA35, IDH3G, PTPN23, IQCH, HNRNPC, CNDP2, ALYREF, MYO9B, HYCC2, SHPK, WDR53, CYP4V2,
ZNF561, RAD51D, TBX18, AP5M1, PTGES2, ZNF75A, RFWD3, TTLL5, GLS, SDF2, GATAD1, BCL2L12, MAEA, SNRPA1, MORC3, YIPF1, TRMT11, RBAK, KYAT1, SLX4, NUP58, ORC2, CARS1, NRAS, ERP44,
H2BC21, POLRMT, MIER1, DDX27, CTNNBIP1, ATG5, ZNF226, ZNF384, VPS11, PGK1, MIR1914, ZNF333, SLC39A6, NOC2L, FRYL, MIR3960, ANKRD13D, RPL32P3, CAGE1, LMNB1, TPRKB, ISY1, NKIRAS2, INTS4, POLDIP2,
WDR37, ZFP36L1, CFL1, WBP2, VPS37C, MAGED1, METTL18, MTTP, XRCC5, SAAL1, TMEM94, PRR14, H2AC21, MMUT, TIGD7, TEX10, COA8, DCDC1, NGDN, YIPF3, FASTKD5, BLOC1S5, SLC52A2, ARHGEF1, PARP11,
POP5, G6PD, LTV1, TSNARE1, DDX19A, ZDHHC7, ALKBH6, TYW1B, SLC25A6, GOLM2, NUP107, SLBP, MRPS33, DPY19L1, SNORA52, H4C2, TMCO1, UBR7, DYNLL1, DROSHA, ARPC2, LSM5, FSIP1, HOMER1, CUL7,
SNORA70, RNGTT, DNAAF2, SBNO2, PSMB1, SYF2, SNRPE, CDKN2AIP, SNORD105, WEE1, WFDC3, NUBP2, MUL1, STAT2, PDF, OSGIN2, MIR3153, GDI2, TRNT1, SLC38A10, UPF1, NEMP1, N4BP3, MCM6, ARMC6,
CHURC1-FNTB, DECR1, PARP1, ZNF721, PRORP, KCTD16, GFM2, KMT5A, IGSF9B, CORO1C, TRAFD1, MRPS18C, RPS19, H4C3, C1D, BMS1P4, TBP, SSU72, RFESD, FLOT2, CEBPZ, MIR4519, PPM1G, H2AC20, CATSPERD,
H2BC4, BTBD1, EIF3L, ZNF787, PTER, TSEN54, EIF4ENIF1, CSTF2T, TATDN1, GLE1, HARS1, SP3, KLHDC4, SLC4A2, ATPSCKMT, DLX4, SLC25A15, FBXW9, DNTTIP1, TEX22, RALGAPB, KATNA1, SMAP2, RPL10, ATP5PF,
TEN1-CDK3, RPLP1, ZNF691, CD164, RSPRY1, EXTL3, MIR4678, SNORD43, SEC24A, NABP2, TFB1M, NASP, KDM1B, GPR108, EXT1, HELQ, CHMP3, SNORD74, H3C10, SHC1, TOP3A, MUTYH, NOAZFP, USP19, B3GALT6,
EBNA1BP2, YBEY, EXOC3, ABT1, TRMT10A, SP2, TAF12, APBB3, ZKSCAN1, SP1, TBC1D22A, NKX2-5, MIR4505, SMIM26, PYROXD1, ZNF322, LUZP6, RIC8B, TMEM14B, NOXA1, THEM4, H2BC17, GGA1, ZNF790, CCDC14,
ARF4, TMEM120A, TTK, FKBP1A, ATG3, BAG5, RUNDC1, HGS, STK4, AADAT, DYNC1I2, ERCC1, ZNF778, ACTR6, KDM5A, CCT2, PRCP, RBSN, RBM45, DDX39B, NR1H2, SLC25A33, TAF9, SF3B5, CLP1,
PRDX5, VMA22, FAM120B, ATP6V1E1, USE1, BBS10, KIF14, NME3, VPS16, RPL29, MTF1, IQCK, CALU, ARID4A, CGGBP1, TBPL1, GGT7, PCNP, RPS3, SLC25A44, WASL, TRAPPC1, VMP1, DIS3, JOSD1,
BICDL1, TM9SF2, SEPTIN7, MLX, NDUFS5, PCED1A, ZNF121, TOMM6, PAFAH2, RPIA, KIAA0319L, PUSL1, PHKB, CSNK1G3, PRKAB1, AREL1, SKP2, H2AC8, PPP1R35, CDC45, CKS1B, IMP3, PHF5A, PEMT, MYL12B,
UBOX5, COQ8A, NAA38, AKT1S1, TCP1, SNORA71D, SETD6, NFYA, KDM7A, IPO4, DNAJB1, ARMC5, AARSD1, H2AC6, SNORD60, MRPL10, RPL24, RFC4, MRPS21, ITGB8, MICU2, PPID, WRAP73, GIN1, NDUFB3,
STOML1, VCL, DCAF7, RAD18, CAPZA1, RECQL5, HNRNPUL1, INPPL1, ULK4, PSME3, HSPE1-MOB4, ATP5F1C, SENP1, LSM14B, LSM3, ATMIN, SPAG7, MTRF1L, MIR1539, ZSCAN16, ZNF398, CSNK2A1, TAF1B, CCNL1, PRKAR1A,
P4HB, SRSF7, PDIA6, PYCR2, ITFG1, DHFR2, PARD6B, RAB11B, MOB3C, TMEM79, DIABLO, CHURC1, ASB6, TFG, MIR3913-1, CAP2, PAFAH1B2, SRD5A1, ACO2, PIGG, KIAA0753, SAP30BP, ZNF696, ATG12, ZNF184,
TRAPPC2, ALAD, SMARCA4, ABHD11, TMEM128, KCTD2, BRAP, RALY, DDAH1, SNX3, MBOAT7, CCDC9, INO80E, TMEM208, SUGP2, RPS3A, TAF13, TRAPPC8, BET1L, UQCRH, PANX1, ING5, JMJD8, ANAPC11, MIEF1,
ISY1-RAB43, SMUG1, UBR2, H2BC11, CCDC18, RPL4, EXTL2, CYB5R4, ARPC4-TTLL3, KMT2B, GLT8D1, MLH1, MAPRE1, RHOT2, TUBB4B, ZNF215, MIR4779, TAF10, MKKS, ZBTB17, DZIP3, CIDECP1, CUTA, MAGEF1, KLHL17,
ANKRD54, E2F4, LUC7L2, TFCP2, PNKP, GTF3C2, TEN1, TMEM185B, ZNF623, ELK1, SLC25A53, TADA3, H2AC7, RAB11FIP1, FZR1, LMBRD1, FBXW2, SNX16, SELENOS, CHMP1A, SCAND2P, RAB4B, ABI2, HIBCH, ALKBH1,
PUF60, PRDM4, SNRPD1, AP3D1, SRA1, GTF2H3, RAD50, GOLT1B, RCC1, VCF1, GOLGA5, SLC38A12, NRDC, ZNF143, MKRN1, TBC1D2, M6PR, ELAC2, OCEL1, SUPT4H1, IFT70B, MDM4, ODF2, VPS4B, ZBTB2,
MCM4, SLC35A5, GCA, PFKM, H2AC11, RAB7A, TIGD6, BLOC1S4, FADD, SRSF5, SNRPB2, ZNF473, CCDC25, RNU6ATAC, NUDT5, TM9SF3, USP16, RPL37, CLPTM1L, TM9SF1, NCBP2, MIR658, ZNF239, RPL21, AP1S2,
CDKN2A, DPM1, TP53, CHORDC1, RNU12, HMBOX1, SMARCAD1, TIPARP-AS1, CPSF7, TMEM167A, ACTR2, ACOX1, MRPS26, GATAD2A, H4C5, ING1, ACAA1, RPF2, FNDC8, SSR4, AKIRIN2, JUN, MANF, MAP3K14, KIF18A,
LEMD2, DDX42, SLC25A20, ADPRS, MIR659, TRMT13, KLHL42, TRIP13, SLC33A1, CENPQ, SFSWAP, MOB4, RBM3, DHX30, NME7, MIR320A, RAD17, COG8, PMS2P3, MRPS18A, ZNF12, PTPN1, BTAF1, UBE2Q1, TRIM35,
RAD51AP2, MINDY3, MNT, SIN3A, TRAPPC12, COG2, RMND1, TSSC4, SLC30A9, PIGH, SURF6, UCHL3, PSMG3-AS1, TSSK6, TLCD1, ZSCAN12, PIM3, ENO1-AS1, FBXW11, CMC1, C8G, CEP55, EAF1, ING4, SNRNP200,
PNKD, CDC42SE1, ZNF345, BRD9, EXOC5, ZNF70, MTMR6, IDI1, KRT10-AS1, FBXO25, NCBP1, AP2A1, AGPAT1, RAPH1, AMN1, H2BC7, NEK9, UTP3, METTL5, TMEM38A, ESCO2, RAD1, PSMD6, PPP1R7, EIF3H,
GYG2, RPL38, SRSF9, POLR1B, ANKHD1-EIF4EBP3, PCDH9, GAK, RNF214, MEGF8, UBA6, PTTG1IP, MAPK7, ANKS3, RBBP7, RAET1K, PPAN, ZC3H18, ACER2, ATF4, DUSP28, ARPC4, EGR1, ATG7, H3C4, CBLL1,
ZFAND2A, ERI2, UBC, NSUN5, PYM1, DPY19L3, ARHGAP1, EIF6, SSR3, TIMM8B, PANK2, CSNK1A1, IGF2BP1, BCL2L1, ZSCAN32, XRCC4, PPHLN1, PHB2, FASTKD4, MIR647, RSRC2, PIK3R2, SNRPC, SLC20A2, COPE,
NELFB, SNORD18A, MED30, COMMD6, AAMP, FTSJ3, ZNF414, RAB24, ITPA, ZMPSTE24, LTO1, RRAGA, FPGT-TNNI3K, POLDIP3, RARS2, SNUPN, ZWILCH, TMEM187, PTK2B, TRAPPC10, DCAF15, SH2B1, EIF5A2, TRMT6, PEX6,
CCDC47, CDK9, COX6B1, TMEM223, HIPK1, USP36, SON, RPL3, MAF1, ZNF165, HES6, NAA10, UNC50, HSPD1, CIB2, AP4M1, ORC5, WRAP53, SDHAF2, STAT1, FCF1, EXD3, VPS37B, POM121C, FBXL9P,
GOLGA7, MLF2, ACAD11, DPP3, SNAPC4, EIF2B5, TM2D1, USP9X, TBC1D14, EIF1, OFD1, CDK10, MTPN, FUT4, PGP, ZNF557, SNAP29, FOXJ3, CDK5, U2AF2, ELP2, UBXN8, TTC23, ST13, RB1CC1,
MED18, H1-2, MAP3K7, BPGM, MCL1, GSPT1, UTP14A, UBFD1, VTI1B, RSU1, PDLIM5, MRPL43, EIF4A1, APBA3, SNAP47, ARL16, SF3B4, BCL10, LENG1, LARP7, PTBP1, MTMR4, TMEM186, DUS1L, ECHDC1,
SEC16A, SNORA41, COA4, DNAJC7, ST7L, NOL11, UTP11, SUDS3, DHX38, ATP6V1D, TDP1, SOCS1, PIGT, CCT5, PER2, GOLGA2, TPK1, TSEN34, PEX2, CPAP, UBB, PFKFB3, FBXL17, PRKCSH, CRTC2,
ANTKMT, HIRIP3, DNAJA1, EIF2AK3, HSBP1, LRRC61, ZNF675, MIS12, PPAN-P2RY11, ZNF335, MIR3913-2, GCC2, CCDC71, ZDHHC23, COPS8, RPGR, SLC39A9, PDCD6, RTKN, CHPF2, LINC00273, ADRM1, GOSR2, NAT9, CEP57,
ZKSCAN3, TRMT2A, SCAND3, ZBTB4, CTU1, SLC25A32, HSPE1, FKBP1A-SDCBP2, HSPA9, EIF4A2, CCNK, KLHDC3, SOWAHC, MAPK8IP3, METTL6, STAM2, TOE1, ERH, TBC1D10B, LINC00235, AATF, PSME3IP1, EXOSC3, RBM22, PER1,
GORASP1, IRF3, TPI1P2, SENP5, VPS26C, PARN, APOM, HAUS8, GEMIN8, SCFD1, MPZL3, EXOSC4, MAP3K13, APPL2, ZNF2, H3C12, NCOA2, NSA2, EXOC2, CLPTM1, ZCRB1, B3GALT4, CEP95, ANKRD31, DNAJC24,
RPL27A, TRAF1, SMCR8, ASF1B, MTFR2, HNRNPD, MRPL18, SCO1, POLA1, CTDNEP1, TTC17, SF3B3, EFCAB11, CSGALNACT2, PSPH, NECAP2, KAT7, GHDC, ZNF597, THUMPD3, HEATR1, DNAI4, GTF2H1, MTHFS, PAPOLA,
EML4, GON4L, BAK1, PRKDC, DXO, PIGO, TSC2, TRPT1, COG3, CCDC51, GPS1, TMEM60, STMN3, RFX3, ZNF548, NCAPH2, PTRH2, CCDC85B, NOC3L, ZKSCAN2, NCSTN, RTL8A, FEN1, LSM4, AP3B1,
CKS2, ALG14, USPL1, MIRLET7I, ZNF425, KLHL18, GTF2A1, AAGAB, XKR7, SLC36A1, NUDT22, PRMT1, H3C2, SETD3, AHSA1, STK36, SRP54, GRK6, PEX26, NOL7, NKAP, OSTM1, TMEM102, DMWD, TTC23L,
CCDC137, HIF1AN, THADA, SHARPIN, ZNF324, DDX60, ANKHD1, KCTD20, PIGW, LETMD1, PCM1, PPP1R15B, GLTP, GINS2, UGGT2, EIF3F, FBXO36, CDKL3, MTOR, DYNLRB1, MDH2, GART, ALS2, CBX3, RAD51,
GLB1L, IMP4, NIP7, H2BC12, NOL6, COPA, RIC8A, ZDHHC17, YARS1, TYW2, SWI5, BLOC1S5-TXNDC5, ITGB3BP, RAD51AP1, MRPL51, RPS19BP1, BTN3A3, ELK4, MIR663B, U2SURP, XPNPEP3, MST1P2, SDHAF1, SETD5, MIR3143,
FOXH1, IBA57, STIL, TECPR1, HAT1, SPRED2, ZNF700, STYXL1, RNU4ATAC, GNAI3, UBA52, STK11IP, TAB3, AK9, ECI1, CCNDBP1, USP20, MEIS1, DCAF13, TPMT, LENG8, ACYP1, DUSP5, PAIP2, TOMM22,
ZBTB35, HPD, MRPL52
